GLIS1 (GLIS family zinc finger 1)
Homo sapiens, ChEA3 tissue library, upper GI

Content: genes co-expressed with the factor in samples of this tissue

Co-expressed genes (300):
GPS2P2, C1GALT1P1, PLSCR5, LTO1P1, RPSAP37, RP11-62E14.2, ZNF222, RP5-1120P11.4, CLTRN, RP11-67P15.1, DUSP8P5, AP001052.1, RP11-591L14.1, AC079807.3, AC055733.1, YBX1P1, MAPK10, CYCSP52, OR10A5, RPL30P5, CTB-47B11.1, CORIN, GUCY1B1, VPS26BP1, CDH10,
C3orf38, TAF7L, TRIM68, LY6G6C, AC007163.1, HMGB1P9, ADAMTS10, RGP1, SP5, MRGPRX3, SFRP2, RP11-3B12.4, RP11-483K5.2, PRR5-ARHGAP8, RPL39P28, ANKRD39, MS4A4E, SLC7A13, NACAP8, HELQ, CARM1LP, RPL24P2, LA16C-306E5.1, ZNF878, ZNF737,
EXT1, CGB1, MAP2K6, RPS4XP11, RPL7P41, AL358852.1, CUBN, BORCS8-MEF2B, RP11-347J14.4, PJA1, NGFR, PHC1P1, AC108925.1, AC004158.1, ZNF789, RPL21P4, RP3-455J7.3, TWIST1, LRRC73, MTM1, GALNTL5, PRICKLE1, TMA16P2, RPL7AP23, RP11-3L10.3,
RPL7P22, SLC4A5, HTR1DP1, MRPL20P1, RP1-95L4.3, CTB-96E2.2, RP11-5O23.1, ZNF502, RAB41, TEAD2, RNF212, MTND4P9, RPL35AP, TTLL2, ATP5MFP3, DENR, ANGPTL3, RP11-526A4.1, PHB1P7, AC093850.1, TAF13, CERCAM, RPL39P33, CTC-329H14.1, AIFM1,
RP11-255I10.1, REDIC1, CTD-2206G10.2, PSMB10, RP11-53I6.1, ZIC1, CH17-248H7.3, ZNF76, CCDC144CP, RP11-372E1.1, AC005363.9, RP11-312J18.3, ABHD14A, MTERF4, TRIM23, ARNT2, TTC38, KCTD8, TRIM74, PRDX3P2, TMEM255B, FMO6P, PEX39, KYAT3, C17orf107,
KIAA1755, ZNF684, RALGPS1, ANAPC1P1, RP11-639E23.1, RASAL3, RP11-195E2.1, KLHL31, RGL4, LDLRAD3, SHPK, GLIPR1L1, TIMM9P2, AP006285.1, AP006285.2, SEC14L1P1, CH17-164J11.1, AC009022.1, NOSIP, LEPROT, FAM27E3, CTB-85P21.1, RPL5P28, SPAG4, KIF2A,
PRTFDC1, TBX21, ACHE, LHPP, RP11-438P9.1, PTBP2, BRIP1, EIF3F, RPL12P21, CTD-2550O8.7, RP11-235E17.2, RPL10P5, RASA3, STRADBP1, ZC3H7A, CUBNP2, AP000949.1, FAM90A18, FAM90A19, FAM90A16, RP11-288H12.3, FAM90A3, FAM90A9, EPHB6, FAM90A14,
VN1R12P, FAM90A5, CAPRIN2, RP11-42D20.1, FAM90A15, RPL36AP39, TSSC4, RP11-613C6.4, CICP9, INSM2, LY6G6D, RP11-374M1.10, AC016142.1, AC104981.1, AL133335.1, SNX18P8, MAGEB16, PNN, RPS24P7, MTCO2P11, HNRNPA1P2, GULP1, AC109829.2, TSHB, RP11-809N8.5,
RPL7P54, DNM1P46, PTTG3P, RP11-520B13.8, SOCS1, RP11-889L3.1, RP11-751K21.1, PTPN9, RPL9P18, KCNH6, RP1-292B18.1, CBY2, KCNE5, IFT20, TRHDE, ARPC3, AC008155.1, AGGF1, TRERF1, NBPF8, ANAPC4, ZNF391, ZBED3, GSTZ1, SLC7A3,
RP11-208P4.1, CHRM5, ERAL1, RP11-333E13.4, NQO2, CGB2, RP11-317B17.4, RGN, CABP4, GARRE1, LDHBP1, CCDC91, UBXN1, INS-IGF2, UTP25, GPIHBP1, RP11-402L1.12, RBM46, KB-1205A7.1, RHOJ, PRUNE1, ANKRD23, RP11-383G10.3, RP11-123C21.2, CYTL1,
CCER2, ARHGAP24, RP11-153I24.5, RP11-366M4.1, CTSLP8, FBL, KRABD5, TDG, COQ8B, LRRC20, RAP1B, CMC1, KCNMB4, PFDN4, SYF2, CPNE5, PCDHB11, RFC5, RNF185, NUDT21, ZNF865, RYKP1, SYN2, TMC3, RP11-627K11.1,
RNF26, CD81, SNX25, YAE1, ARMC10P1, GNG10, ATF7IP2, AC066615.1, GUSBP5, NUDT8, NPM1P31, PCDHGA3, CYP2J2, HOXB6, RPL29P12, RP11-12A20.6, CBX3P3, B3GALNT1P1, RP11-1275J23.3, VN1R1, RP11-307N16.6, METAP1D, CT55, POU2AF3, KCNE2
